Organism: Mus musculus
Source: MSigDB 2026.2.Mm, GO biological process

Members (22):
Atp2a2, Cacna1a, Cacna1b, Cadps, Cdk5, Doc2b, P2rx7, Ppp3ca, Rab11b, Rab3a, Rab3gap1, Rims1, Rims2, Snap25, Stx1b, Stxbp1, Stxbp2, Stxbp3, Syt1, Syt10, Syt7, Unc13b

Set: GOBP_CALCIUM_ION_REGULATED_EXOCYTOSIS_OF_NEUROTRANSMITTER
calcium ion-regulated exocytosis of neurotransmitter
Exact source: GO:0048791
